Organism: Rattus norvegicus
Source: Gene Ontology annotations
Aspect: molecular function
Evidence codes: IEA electronic annotation; ISO sequence orthology; ISS sequence or structural similarity

Genes annotated directly (3):
- Fibcd1 (fibrinogen C domain containing 1): enables, IEA; ISO
- Chia (chitinase, acidic): enables, IEA; ISO
- Chi3l1 (chitinase 3 like 1): enables, IEA; ISS; ISO

Genes annotated directly: enables, IEA (5):
Chi3l3 Chial1 Chid1 Chit1 Ctbs

GO term: chitin binding
Binding to chitin, a linear polysaccharide consisting of beta-(1->4)-linked N-acetyl-D-glucosamine residues.
Identifier: GO:0008061
Parent terms: is a carbohydrate derivative binding
